Organism: Homo sapiens
Source: Harmonizome dataset Rummagene Transcription Factor Associations 2026
Set type: transcription factor
Association: gene-transcription factor associations from automated text-mining of biomedical literature
Measurement: association by text-mining

Genes (32):
MYB, MLLT1, NF1, NPM1, MSI2, PBX1, MLLT11, PDE4DIP, NRAS, MPL, MNX1, MLLT3, MYBL2, P2RY8, PAX5, MYC, NFE2, NUP98, PDGFRB, NOTCH1, NOTCH2, PER1, MYO18A, PDGFRA, MYH11,
NSD1, PHF6, NUP214, MLLT10, NSD2, PCM1, MRTFA

Gene list: PMC12828823-BLOODA_ADV-2025-017980-mmc1.pdf-4-MECOM_MECOM
Study: PMC12828823
